# GOBP_NUCLEAR_EXPORT

Organism: Homo sapiens
Source: MSigDB 2026.2.Hs, GO biological process

nuclear export

Members (178):
ERH, NUP107, POM121C, IPO13, DDX25, EIF4A3, NSUN2, SFN, RGPD1, GSK3B, RGPD2, ZC3H11C, XPO7, NXT2, SMG5, NUP188, ATXN1, SRSF3, ALYREF, MAGOH, CHTOP, NUP155, THOC7, NRDE2, SMG1,
NEMF, DDX39B, SEM1, LTV1, SARNP, RANBP2, RPS15, NCBP2, THOC2, MCM3AP, POM121B, RBM22, AGFG1, CETN3, CCHCR1, RAE1, NXT1, FYTTD1, FRAT1, MLLT6, NUP214, NXF2B, NXF5, NUP98, NOP9,
RANBP1, RGPD4, RBM8A, NXF1, RAPGEF3, BARD1, GLE1, NUP42, TPR, RANBP3, XPO6, NUP153, PRP4K, KHDRBS1, UBE2I, THOC1, LZTS2, PABPN1, ENY2, POM121, SSB, RANBP17, NUP88, DDX19A, FAM76B,
RGPD3, LINC01134, CHP1, HNRNPA1, CASC3, NUP93, NCBP1, CSE1L, TGFB1, BAG3, PARK7, STRADA, RBM15B, BUD23, PTPN14, IWS1, CDKN2A, RGPD5, UPF2, NUP133, DESI1, CALR, NXF3, SIRT6, NUP85,
PCID2, THOC3, YTHDC1, DHX9, MDM2, MAGOHB, NUP62, SMURF1, RBM33, DDX19B, ANKLE1, THOC5, RGPD8, NCBP2L, RBM10, CDKN1B, SDAD1, NMD3, SMG7, NPAP1, GAS6, NPM1, TNPO3, SETD2, HNRNPA2B1,
EIF4E, PKD1, EIF4ENIF1, PRKD1, AKAP8L, EMD, POLDIP3, THOC6, CPSF6, RGPD6, RIOK2, RITA1, CAMK1, RANGAP1, WASHC4, UHMK1, EGR2, POM121L2, UPF1, WNK1, LSG1, ADAR, SMG6, SP100, YWHAE,
ZC3H11D, HHEX, FMR1, CETN2, EIF6, NCBP3, PHAX, SIRT7, NXF2, NUTF2, MALT1, XPO5, DDX39A, STRADB, XPO4, NEAT1, RAN, IFI27, ALKBH5, ANP32B, ZC3H11B, IL1B, LUZP4, NUP160, RANBP3L,
ZC3H11A, XPOT, XPO1

Exact source: GO:0051168
